# FDXR

Organism: Homo sapiens
Source: miEAA, NPInter mature

microRNAs (17):
hsa-miR-1306-3p, hsa-miR-135b-5p, hsa-miR-15b-5p, hsa-miR-16-1-3p, hsa-miR-181b-3p, hsa-miR-195-3p, hsa-miR-196b-3p, hsa-miR-212-5p, hsa-miR-338-3p, hsa-miR-424-5p, hsa-miR-425-5p, hsa-miR-4262, hsa-miR-489-3p, hsa-miR-497-3p, hsa-miR-500a-3p, hsa-miR-501-3p, hsa-miR-503-3p
